Set: OS-RC-2
Species: Homo sapiens
Database: Enrichr library DepMap WG CRISPR Screens Broad CellLines 2019
Set type: genes whose CRISPR knockout reduces the fitness of a cancer cell line
Resource: https://depmap.org/

Genes (264):
RPIA, SPDYE1, MDM2, OR4N2, NDUFB7, CEP135, RFC1, RPS26, RFK, DARS2, PEF1, INO80B, FPGS, VPS4A, MRPL51, MTHFD1, HS6ST1, ZBTB7A, POC1A, IPPK, OVCA2, LIN52, FAAP20, VPS72, UFSP2,
GPR61, TRNP1, PCDHA4, DLST, CAND1, SLC4A5, CYB5R4, CCS, CDCA3, SPTSSA, GATAD2A, DET1, KIAA1143, PSAT1, KCTD10, C3orf38, ATP5MC1, DERL2, LEMD3, GFPT1, COX11, SYPL2, SGPP1, IFNLR1, CDK12,
TNFRSF8, MGAT1, TREML2, GNB2, AMD1, CENPF, CYFIP1, TBC1D29P, UBE2O, AMY2A, KRTAP21-1, PAX8, RARRES2, OR4A47, HNRNPA2B1, SYT15, KMT2D, DDN, TTF1, SET, DROSHA, UBE2G2, DNMT1, NEK2, HNF1B,
H2AC14, HNRNPA1L2, BOLA2, QRICH1, SRD5A3, TDP2, TIGD1, CSDE1, UCHL5, USE1, COIL, CLPS, ABCB10, TUBD1, LIN54, TRIM49C, NDUFA9, GART, H2BC10, FDX1, PALB2, NDUFS3, IMPDH1, GCSH, HEATR3,
COQ5, TUBA3D, MRPL1, CLK2, KLF16, C19orf25, ATIC, FLT3, SAMD4A, MAPKAP1, FAM120A2P, ZNF658, FEM1A, SCRN2, NGDN, TMEM82, HSD17B4, LAMTOR1, NPIPB6, GON4L, RRAGC, FOXM1, TMEM97, SUDS3, OTX1,
H2BC18, NUFIP1, EED, ADNP, TEAD4, COG7, ZNF133, OGDH, NDUFB3, PPIAL4G, INTS12, CD2BP2, TIPRL, COG6, PDCL, KIF20A, YWHAZ, ARID3A, UBALD1, SLC7A1, PAICS, PIP5K1A, COX10, MXRA7, TM2D1,
SLC31A1, CDH2, MEAF6, CYP4F11, MED31, TMED10, GOLGA6L6, ACD, RSAD1, MINDY2, SOCS3, KDSR, GOLGA8N, PCSK9, DAXX, LTB4R2, GABPB1, H4C12, ELOF1, C8orf33, SDHAF1, USP17L13, WDR83OS, NDUFS1, MT2A,
BRD8, COMMD8, ACOT12, KIF2C, HNRNPA0, CDC25B, OXA1L, ACTG1, RPL13A, PLEKHN1, LARP1, ASH2L, PEX6, IP6K2, EAF1, FOXL2, PRP4K, BRD2, ARID1A, CCDC43, PIK3CB, CENPP, UBE2Q1, PRAMEF5, COA5,
GTF2F1, PEX1, RNASEH2A, USP17L5, AHCYL1, PARD6B, ESPN, STRA13, RANBP3, PFAS, WBP1L, SLX9, ASF1B, DDA1, TPM4, DNM1, COP1, PRCC, H2AC18, OSBP, UMPS, MMACHC, PSPC1, RRAGA, CAMLG,
ALX3, XYLT2, FBXW11, ADSS2, FABP5, LINC02875, RAD1, DMRTA2, MLX, DIDO1, BORCS8, SLC71A1, KIF18B, DPPA2, BRAT1, SMARCA4, CHLSN, ABT1, LSM10, RHEB, MMP17, NPM3, SNRPB2, ITGAV, VKORC1L1,
SLC3A2, ZNF24, TMEM127, MEN1, HCRTR1, EPAS1, WDR59, NMNAT1, EML2-AS1, SLC39A10, SAP130, KPNA6, MZF1, SYVN1
